# NR1H2

Organism: Mus musculus
Source: Enrichr library JASPAR PWM Mouse 2025
Set type: genes with a predicted binding motif of a transcription factor near the promoter
Resource: https://jaspar.elixir.no/

Genes (1810):
A1bg, Aadacl3, Aadacl4, Aanat, Aars2, Aasdh, Abca4, Abcb1b, Abhd16b, Abhd17a, Abhd17c, Abhd2, Abra, Abraxas1, Acaca, Acacb, Acbd5, Acbd7, Accsl, Ache, Acot1, Acp4, Acr, Acrbp, Acrv1,
Acsl3, Acsm1, ACSM2B, Actl6b, Actl7a, Actl7b, Actl9, Actmap, Acvr2b, Adad2, Adam20, Adat3, Adcy7, Add2, Adgrg3, Adh7, Adipoq, Adm, Adm2, Adora3, Afg1l, Agbl4, Agbl5, Agmo, Agpat4,
Ahcy, Ahnak2, Aida, Aifm1, Aifm2, Aim2, Ak1, Akain1, Akap3, Akap6, Akap7, Akap9, Akr1b10, Akt1s1, Aldh1a1, Aldh3b2, Alg6, Alg8, Alkbh7, Allc, Alpk3, ALPP, Alx1, Alyref, Amhr2,
Ammecr1l, Amtn, Anapc15, Ang, Ankle1, Ankra2, Ankrd13d, Ankrd22, Ankrd40cl, Ankrd61, Ano8, Antxrl, Aoc1, Ap1g1, Apex1, Apex2, Apoc3, Apol6, Apol7a, Areg, Arhgap9, Arhgef38, Arhgef9, Arl3, Arl4d,
Armcx4, Arpp19, Arrdc4, Arx, Asah2, Asap2, Asb11, Asb12, Asb14, Asb15, Asb17, Asb6, Asgr1, Asmt, Aspm, Aste1, Atad1, Atat1, Atf4, Atg10, Atg4a, Atp13a5, Atp1a3, Atp1a4, Atp2c2,
Atp5f1e, Atp5mc3, Atp5mj, Atp5pd, Atp5po, Atp6ap2, Atp6v0b, Atp6v0c, Atp6v0d2, Atp6v1g2, Rad54l, Avpr2, B3gnt4, Bach2, Banp, Bard1, Bbln, Bbs4, Bbs9, Bcas3, Bcl2a1a, Bcl7a, Bcl7c, Bclaf1, Bco1,
Becn2, Bglap, Blnk, Bloc1s6, Bltp3b, Blvra, Blvrb, Bmal1, Bnip2, Bnip3l, Bola1, BOLA2B, Bpifa1, Bpifa2, Brms1l, Brox, Brsk1, Btnl2, C1qtnf1, C1QTNF9B, C4a, C8b, Ca6, Cacna1a, Calhm3,
Calhm4, CALML5, Camk4, Camkk2, Caprin1, Capsl, Card11, Catsperz, Cbr1, Cby3, Cc2d1b, Ccdc117, Ccdc120, Ccdc172, Ccdc182, Ccdc42, Ccdc47, Ccdc54, Ccdc68, Ccdc81, Ccdc83, Ccdc91, Ccl17, Ccl20, Ccl22,
CCL23, Ccl27a, Ccl3, Ccm2l, Ccndbp1, Ccnq, Ccr1, Cd177, Cd19, Cd200r1, Cd209a, Cd274, Cd300c, Cd300lf, Cd38, Cd59a, Cd79b, Cdan1, Cdc14a, Cdc34, Cdc37, Cdc42ep1, Cdc5l, Cdh17, Cdh19,
Cdh26, Cdhr5, Cdk2ap1, Cdkl5, Cdpf1, Cdrt4, Cds2, Cebpzos, Cela3a, Cend1, Cenpp, Cep162, Cep295nl, Cers6, Ces1g, CES2, Ces5a, Cetn1, Cfap100, Cfap141, Cfap20dc, Cfap46, Cfap73, Cflar, Cgrrf1,
Chchd1, Chchd2, Chchd4, Chchd6, CHD9NB, Chga, Chia1, Chit1, Chordc1, Chpf2, Chrm5, Chrna9, Chst4, Ciao2a, Cib2, Cib3, Cimap1a, Cimap3, Cirbp, CIST1, Cks1b, CLCA4, Clcn7, CLDN34, Cldn5,
Clec10a, Clec12b, Clec16a, Clec2d, Clec3a, Clec4a2, CLEC4C, Clec4n, Clec5a, Clhc1, Clic3, Clpx, Clrn1, Clrn2, Clspn, Cngb1, Cnnm3, Cnst, Cntf, Cntfr, Coa5, Col15a1, Col20a1, Col8a2, Colec11,
Colq, Commd3, Comt, Comtd1, Cops3, Cox10, Cox20, Cox5b, Cox6c, Cox7a2, Cpeb3, Cpne2, Cpped1, Cpt1a, Cpt1c, Cpt2, Cpxcr1, Crb3, Crbn, Creb5, Crhr2, Crisp2, Crkl, Crlf3, Crls1,
Crocc2, Cryba4, Csf2ra, Csf3, Csnk1g1, Csrnp3, Csrp1, Csrp2, Cst3, Cst7, Cst8, Csta1, Cstb, Cstf2t, CTAG1B, Ctnna1, Ctnnbl1, Ctsb, Ctsg, Ctxnd2, Cul2, Cul4b, Cwc22, Cwf19l1, Cwh43,
Cxcl3, Cxcl9, Cxcr1, Cxxc1, Cyp17a1, Cyp19a1, CYP2A7, Cyp2s1, Cyp39a1, CYP3A5, CYP4F12, CYP4F2, CYP4F8, Cyth3, Daam1, Dab2, Dab2ip, Dapp1, Dclre1a, Dcst2, Dcun1d1, Ddc, Ddi2, Ddias, Ddo,
Ddx18, Ddx19a, Ddx39b, Ddx42, Defa6, DEFB105B, DEFB110, DEFB115, DEFB118, DEFB124, DEFB130B, DEFB132, DEFB4B, Dennd2d, Depdc1a, Derl3, DGCR6L, Dhcr24, Dhcr7, Dhdds, Dhrs7, Dhtkd1, Dhx58, Dipk1c, Diras1,
Disc1, Disp1, Dkk4, Dlc1, Dlgap5, Dmbt1, Dmkn, Dmpk, Dmrt3, Dmrtc2, Dmtf1, Dmwd, Dnaaf6, Dnah12, Dnah14, Dnajb1, Dnajb5, Dnajc15, Dnajc25, Dnajc28, Dnase1, Dnmt3a, Dnmt3b, Dnph1, Doc2a,
Dop1a, Dot1l, Dpep2, Dpep2nb, Dph5, Dph7, Dpys, Drc10, Drc12, Dsg1a, Dtd1, Dthd1, Dtnbp1, Dus2, Dusp10, Dydc2, DYNLT1, Dynlt4, E2f5, Ear3, Ebf4, Echdc3, Eci2, Ecm2, Eddm3b,
Eepd1, Egfr, Ehmt1, Eid2, Eif1ax, Eif1b, Eif2ak4, Eif3l, Eipr1, Eloa, Emc2, Emc3, Emg1, Eml2, Endou, Eno1, Eno3, Enthd1, Entpd4, Entpd8, Epb41l1, Ephb4, Eps8l3, Erc2, Erich2,
Erlin2, Errfi1, Esd, Etfbkmt, Evc2, Exoc1l, Exoc6, Exosc6, F8, Fahd2a, Fam110a, Fam13c, Fam151b, Fam167a, Fam177a, Fam229a, FAM236B, Fam237b, Fam246a, FAM25G, Fam81b, Fam98a, FAM9B, Fan1, Fancd2,
Fastk, Fate1, Fbh1, Fbxl15, Fbxo15, Fbxo25, Fbxo39, Fbxo4, Fbxw20, FCGR1A, Fcrla, Fem1c, Fermt3, Fgd1, Fgd2, Fgd5, Fgf12, Fgf21, Fgf4, Fgf6, Fgfr4, Fgg, Fggy, Fhip2b, Fhl5,
Fign, Fiz1, Fkbp3, Fktn, Fmo4, Fmr1nb, Foxj1, Foxj2, Foxq1, Foxr2, FPGT-TNNI3K, Fpr2, Fra10ac1, Frmpd4, Frrs1, Fundc2, Fxr1, Fxyd2, Fzr1, Gabarapl1, Gabrr2, Gad1, Gadd45gip1, Gal3st3, Galns,
Galnt1, Galnt2, Galntl6, Galp, Gapdh, Gart, Gask1b, Gata6, Gatad1, Gbp2, Gbp4, Gbp6, Gcgr, Gcnt3, Gdnf, Gen1, Get4, Gfm1, Gimap7, Glb1l, Glipr1l1, Glrx, Gltpd2, Glyat, Cycs,
Gng10, Gnrhr, Golga1, Golim4, Gpa33, Gpatch11, Gpcpd1, Gpld1, Gpr119, Gpr141, Gpr143, Gpr149, Gpr160, Gpr179, Gpr18, Gpr34, Gpr52, Gpr55, Gpr68, Gpr85, Gpr87, Gprasp3, Gpx1, Gpx2, Gramd2a,
Gramd2b, Grep1, Grid2, Grm1, Grwd1, Gsdma, Gsdmc, Gsdmd, Gsta5, Gstm1, Gstm3, Gsto2, Gtf3c2, Gtsf1, Gtsf1l, Guca1b, Gucy2c, Gys2, Gzmb, H1f8, H2ab2, H2al3, H2ap, H2bc13, H4C15,
Habp2, Hacd3, Hba-x, Hc, HCAR3, Hck, Hcn1, Hcst, Hdac8, Hdhd2, Heatr5b, Heatr6, Heatr9, Hecw2, Heg1, Helt, Helz2, Hemgn, Hepacam2, Herc1, Hes3, Hexd, Hgd, Hipk4, HLA-DMB,
HLA-DOB, Hmces, Hmgb4, Hnrnpf, Hnrnph1, Homez, Hoxb5, Hoxb8, Hoxc4, Hpd, Hpdl, Hpn, Hrnr, Hs6st1, Hsd17b4, Hsd3b1, Hsp90b1, Hspa5, Hspd1, Hspe1, Htr1a, Hyal4, Iars1, Ibsp, Icam2,
Icam5, Icmt, Idi2, Idua, Ifi44, Ifit1bl2, Ifit3, Ifna7, Ifngr1, Ifnl2, Ift22, Ift38, Ift70b, Igflr1, Igsf23, Igsf8, Il12b, Il17f, Il18bp, Il1r2, Il20, Il20rb, Il21r, Il22, Il22ra2,
Il23r, Il31ra, Il33, Il36b, Il36g, Il6ra, Il9, Ilf2, Impa2, Impg1, Inpp5j, Insyn2b, Ip6k3, Ipo13, Irag1, Irf4, Irgm1, Isca1, Itga6, Itgad, Itgax, Itgb1bp2, Itih3, Itk, Iyd,
Jmjd1c, Kank2, Kat8, Katnal2, Kcna10, Kcnab1, Kcne3, Kcnj1, Kcnj16, Kcnk13, Kcnk16, Kctd11, Kctd17, Kctd19, Kctd20, Kctd21, Kdf1, Kdm4c, KHDC1L, KHDC3L, Khdrbs2, KIAA0586, Kif27, Kif6, Kiss1r,
Klc4, Klf8, Klhl35, Klhl6, Klhl8, Klk1, Klrb1, Klrc1, Kmo, Kncn, KRABD1, Krt25, Krt27, Krt33a, Krt5, KRT6C, KRTAP10-11, KRTAP13-3, Krtap15-1, Krtap3-3, Krtap4-1, KRTAP4-3, KRTAP4-5, KRTAP5-11, Krtap5-2,
L3mbtl2, Lactbl1, Lamp1, Lamtor3, Lamtor5, Lats2, Lce1m, LCE7A, Lcn10, Lcn6, Lct, Ldhb, Ldlr, Lep, Leprot, Lgalsl, Lhfpl3, LILRB5, Lin37, Lipc, Lipn, Lmbr1, Lnx1, LOC107987479, LOC112694756,
Lrrn4, Lrfn3, Lrfn4, Lrguk, Lrif1, Lrp12, Lrp1b, Lrrc14b, Lrrc2, Lrrc25, Lrrc32, Lrrc34, Lrrc61, Lrrc66, Lrrfip2, Lsmem2, Ltf, Ly6l, LY6S, Lynx1, Lypd4, Lyplal1, Lysmd2, Macrod2, Mad2l1,
Madcam1, Magea10, Mageb5, Mageb6-ps, MAGEC3, Majin, Mansc4, Map3k15, Map3k21, Map9, Mapk1, Mapk1ip1l, Mapkap1, Mapkapk3, Marcol, Marveld1, Masp1, Matn1, Matn4, Mavs, Mbd3l1, Mbd4, Mbl2, Mbnl2, Mccc1,
Mcmbp, Mcoln3, Mcrip2, Mdn1, Mea1, Med12, Men1, Metap1, Mettl24, Mettl26, Mfap2, Micu3, Midn, Mier3, Mindy4, MIURF, Mkln1, Mmachc, Mmp12, Mmp13, Mocs2, Mogat1, Mogat2, MORC2, Mosmo,
Mospd3, Mpeg1, Mpg, Mpp4, Mprip, Mrgprd, Mrgprx1, Mro, Mrpl12, Mrpl30, Mrpl37, Mrpl46, Mrpl58, Mrps10, Mrps11, Mrps15, Mrps33, Mrps34, Mrps35, Ms4a3, MS4A6A, Msantd5, Msn, Msra, Mterf1a,
Mtf2, Mthfd1, Mthfr, Muc15, Muc17, Muc19, Musk, Mvp, Mx1, Mydgf, Myh1, Mylk4, Mynn, Myo15a, Myocd, Myod1, Myof, Myoz1, Myrf, Myrip, Myzap, Naa15, Naa30, Naa80, Nagk,
Nampt, Nanos1, Nanos3, Nanp, Nat8, Naxd, Nbeal1, Nckap5l, Ncr1, Ndufa5, Ndufaf1, Ndufaf4, Ndufb11, Ndufb5, Ndufc2, Ndufs8, Ndufv3, Nek11, Nek2, Nek6, Nelfe, Nfe2l1, Nfkbid, Ngrn, Nhlrc2,
Nhlrc4, Nin, Ninj1, Ninl, Nipsnap3a, NLGN4Y, Nlrp4e, Nlrp9b, Nnt, Nol4, Nom1, Npas2, Nppc, Npr2, Nptx2, Npvf, Nqo2, Nr1d2, Nr1h4, Nr1i2, Nrip1, Nsun6, NT5C1B-RDH14, Nucks1, Nudcd1,
Nudcd2, Nudt12, Nudt13, Nudt15, Nudt18, Nup160, Nup43, Nusap1, Nutf2, Nxf2, Oas1b, Obp2b, Ocel1, Ociad2, Odam, Odaph, Ogdhl, Oip5, Olfm1, Olfm3, Opn4, Or10a2, Or10a3, Or10ad1, OR10AG1,
Or10g9, OR10H2, Or10j5, Or10w1, Or10x1, OR14A2, OR14C36, OR1A2, Or1b1, OR1I1, Or1j1, Or1j4, Or1n1, Or2a12, Or2a14, Or2ag2, OR2AJ1, OR2AK2, OR2AP1, Or2c1, Or2d2, Or2f2, Or2h1, OR2T5, Or2v1,
Or2y1, Or3a1, OR4A16, Or4b1, Or4c11, Or4c15, OR4C16, OR4C45, OR4C46, Or4d11, Or4d2, Or4e1, Or4e2, Or4f17, Or4s2, OR4X2, Or51b6, Or51f1, OR51T1, Or52a5, Or52b4, OR52E6, OR52I1, Or52n2, Or52p1,
Or56a3, Or56a4, Or56b1, Or56b2, OR56B4, OR5AC2, Or5al1, Or5an1, Or5b12, Or5b3, Or5d14, Or5d18, Or5d3, OR5H15, Or5i1, OR5K4, OR5L1, OR5M1, Or5m11, Or5m3, Or5m9, OR5P2, OR5P3, OR5T2, Or6a2,
Or6b3, Or6c1, Or6c70, Or6c74, Or6c76, OR7A17, OR7D4, OR7E24, OR7G1, OR7G2, OR7G3, Or8a1, Or8b12, Or8d1, OR8G5, OR8H3, Or8k3, Or9k2, Or9q1, Osbpl11, Osbpl2, Osgep, Osr1, Otogl, Otub2,
Otud3, Padi4, Padi6, Pam16, Panx2, Papola, Papolg, Pappa2, Parva, Pasd1, Pax4, Pbdc1, Pcbd1, Pcca, Pcdha10, Pcdha6, Pcdhb15, Pcdhb16, Pcdhb4, Pcdhb5, Pcdhga3, Pcdhga5, Pcgf5, Pcp4, Pctp,
Pcyt2, Pdcd1, Pdcd1lg2, Pde11a, Pde4a, Pde4c, Pde4d, Pdha2, Pdpk1, Pdzk1ip1, Perm1, Pes1, Pex11g, Pex19, Pgap1, Pgap6, Pglyrp4, Phactr3, Phb1, Phb2, Phf11, Pi15, Pias1, Pigq, Pigr,
Pik3r6, Pikfyve, Pim2, Pinx1, Pip5kl1, Pitrm1, Pkhd1l1, Pkn1, Pla2g12a, Pla2g2a, Pla2g2e, Pla2g4d, Pla2g4e, Plac1, Plcb3, Plcxd1, Plcxd3, Pld3, Pld4, Pld6, Plekhs1, Plg, Plgrkt, Plin1, Plin4,
Plk4, Pln, Plppr5, Plscr1, Plscr4, Plvap, Pm20d1, Pmel, Pmfbp1, Pnkd, Pnlip, Poc1a, Poc5, Poglut1, Polg2, Polr1b, Polr1f, POLR2J3, Polrmt, Pomc, Pomgnt1, Potefam1, Pparg, Ppfibp1, Ppm1b,
Ppm1h, Ppm1m, Ppp1r12a, Ppp1r16b, PPP1R2B, Ppp1r36, Ppp2ca, Ppp2r2b, Ppp2r5b, Ppp4r3c1, Ppy, PRAMEF7, Prcp, Prdm11, Prdx5, Prelid2, Prim2, Prkag3, Prkar1a, Prkar2a, Prkcb, Prkcq, Prkd1, Prkd2, Prkrip1,
Prl, Prlh, Prlr, Prmt3, Prmt7, Prnp, Proc, Prodh2, Prps1l1, PRR23B, Prr30, Prr33, Prr5l, Prrc1, Prrx2, Prss2, Prss33, Prss35, Prss55, Prxl2b, Psd3, Psma1, Psma6, Psmb11, Ptar1,
Ptf1a, Ptgir, Ptpn11, Ptrh2, Pus1, PWWP4, Pxmp2, Pygm, Pyroxd1, Pzp2, Qrfpr, Qser1, Qtgal, Rab25, Rab30, Rab3b, Rab6b, Rab9, Rabep1, Rabggta, Rad18, Rad23a, Raet1e, Rag2, Ramac,
Rasef, Rassf9, Rbbp8nl, Rbm47, Rbms3, Rbmxl1, RBMY1D, Rbpj, Rbpms2, Rcan1, Rd3l, Rdh12, Rdh16, Recql5, REG1A, REG1B, Reg4, Rep15, Retnlb, Rfc2, Rfc4, Rgma, Rgn, Rgs1, Rgs18,
Rgsl1, Rhbdl2, Rhoa, Rhod, Rhog, Rin2, Rin3, Ripor3, Rmc1, RNASET2, Rnf125, Rnf13, Rnf167, Rnf19a, Rnf25, Rnf26, Rnf4, Rnf7, Rngtt, Rogdi, Rp1l1, Rpl5, Rpn1, Rpp14, Rpp40,
Rps14, Rps27a, Rps6ka2, Rps7, Rptn, Rrh, Rrn3, Rsph10b, RSPH3, Rtel1, Rtl9, Rtp4, Rusf1, S100a9, S1pr4, Sack1a, Sap18, Sap30bp, Sardh, Saxo1, SCGB1C2, Sdcbp2, Sdf2, Sdhaf1, Sdhd,
Sdr9c7, Sec14l3, Sec14l5, Sec24b, Sel1l, Selenom, Sell, Sema3b, Sema3g, Sema4b, Sema4g, Senp2, Sephs2, Septin12, Septin5, SERPINA1, Serpina1f, SERPINA3, Serpina9, SERPINB1, Serpinb2, SERPINB3, Serpinb6a, Serpinb9, Serpinc1,
Serpine2, Sap130, Sfmbt1, Sfmbt2, Sft2d1, Sfxn2, Sgip1, Sgk3, Sgms2, Sgpp2, Sgsm1, Sh2d7, Shbg, Shld3, Shroom1, Sigmar1, Sil1, Sirpb1a, Ska2, Skic2, Skp1, Slc11a1, Slc12a1, Slc12a6, Slc18b1,
Slc20a2, Slc22a13, Slc22a2, Slc22a23, Slc22a5, SLC22A9, Slc23a1, Slc24a5, Slc25a27, Slc25a3, Slc25a34, Slc26a6, Slc28a2, Slc2a12, Slc2a8, Slc30a3, Slc30a8, Slc31a1, Slc35b2, Slc37a1, Slc37a4, Slc38a1, Slc38a3, Slc39a12, Slc39a2,
Slc46a3, Slc4a7, Slc4a9, SLC60A2, Slc67a2, Slc6a11, Slc6a20b, Slc6a6, Slc7a6os, Slc9a1, Slc9a2, SLCO1A2, SLCO1B1, SLFN12L, Slpi, Smarcad1, Smarcd3, Smc6, Smco2, Smg8, Smim12, Smim19, Smim22, Smim29, Smim30,
Smim35, Smim44, Smim45, Smim9, Smox, Smpdl3a, Smyd5, Snrpa1, Snx1, Soat1, Sod3, Sorbs3, Spaca1, Spaca3, Spag4, Spam1, Spart, Spast, Spata17, Spata20, Spata2l, SPATA31F1, Spata31h1, Spata45, Spata46,
Spatc1l, Spef2, Spem2, Spem3, Spg21, Sphkap, Spice1, SPIN2B, Spint4, Spmip2, Spmip4, Spon2, Spop, Sprr3, Spsb2, Sptbn4, Sptlc3, Spx, Srgn, Srp54a, Srpra, Srpx2, Srrm3, Ssc4d, Sstr4,
Sstr5, SSX4B, Stip1, Stk16, Stk26, Stk36, Stk4, Stmn2, Stmn4, Stmnd1, Stmp1, Stpg4, Stra8, Stx17, Stx4a, Stx7, Stx8, Styx, Sulf1, Sult1e1, Sult2a1, Sumf1, SUPT20HL2, Supt6, Supv3l1,
Susd6, Svil, Svs3a, Sycp3, Syndig1, Syp, Sys1, Syt13, Syt15, Sytl3, Taar1, Tac4, Tacc2, Tacr1, Tacr2, Tada2a, Tagln2, Tal2, Tank, Tarbp2, TAS2R10, TAS2R13, TAS2R14, TAS2R3, Tasl,
Tax1bp1, Tbc1d17, Tbc1d21, Tbck, Tbpl2, Tbx22, Tbxa2r, Tcea2, Tcea3, Tceal6, Tceal7, Tcf7l2, Tchhl1, TCL1B, Tcp1, TCP10L, Tctn2, Tdo2, Tdrd9, Tecr, Tecta, Tent5d, Tepsin, Tet3, Tex13b,
Tex13d, Tex15, Tex47, Tex48, Tff2, Tgfb1i1, TGIF2LY, Tgm1, Tgm7, Thoc7, Thtpa, Thumpd1, Thumpd2, Tiam2, Tigar, Timm50, Timm8b, Timm9, Timp3, Tinagl1, Tktl1, Tktl2, Tle6, Tlr4, Tm6sf2,
Tmbim1, Tmco1, Tmem119, Tmem131, Tmem144, Tmem14a, Tmem161b, Tmem17, Tmem183a, Tmem19, Tmem213, Tmem217, Tmem220, Tmem270, Tmem39a, Tmem63c, Tmem64, Tmem71, Tmem74b, Tmem81, Tmem9, Tmem92, Tmie, Tmigd1, Tmigd3,
Tmt1a, TNFRSF10D, Tnfrsf11a, Tnfrsf13b, Tnfrsf1a, Tnfrsf1b, Tnip1, Tnni3, Tnxb, Tollip, Tomm6, Tomt, Topaz1, Tor1aip2, TP63, Tpcn1, Tpcn2, Tpm3, Tppp3, Tpsb2, Tpsg1, Tpst1, Trabd, Trappc10, Trappc12,
Trappc13, Trappc2l, Trappc8, Trem1, Trh, Trim15, Trim16, Trim21, Trim23, Trim26, Trim28, Trim31, Trim43b, Trim44, Trim5, TRIM6-TRIM34, Trim72, Trip4, Trmt9b, Trp53inp1, Trp53rkb, Trpc5, Trpm4, Trpm6, Tsbp1,
Tsen2, Tsfm, Tspan32, Tspo2, Ttc1, Ttc36, Ttc39b, Ttc6, Tti2, Ttll13, Ttpal, Ttr, TUBA3C, Tubb4a, Tubgcp6, Twf2, Txn2, Txnrd2, Tyk2, Tyr, Tyro3, Tyrp1, Uba2, Ube2q2, Ube2v2,
Ube2z, Ubl5, Ubqln3, Ubqlnl, Uchl3, Ucn, Ucp3, Ugt1a7c, Ugt2a1, Uhmk1, Ulk3, Unc13d, Unc50, Unc93a, Ung, Uqcc2, Uqcr10, Uri1, Urm1, Uroc1, Usp30, Usp35, Usp50, Usp7, Utp15,
Vamp5, Vil1, Vit, Vmac, Vmp1, VN1R4, VN1R5, Vpreb1a, Vps25, Vps35l, Vps41, Vps45, Vps72, Vsig10l, Vsig4, Vtcn1, Vwa3b, Vwf, Wdr13, Wdr25, Wdr35, Wdr73, Wdr77, Wdsub1, Wfdc11,
Wnt10a, Wwp1, Xaf1, Xcr1, Xkr6, Xpnpep1, Ypel4, Ythdf3, Ywhah, Ywhaz, Zbbx, Zbtb24, Zbtb4, Zc2hc1b, Zc3h10, Zc3h12b, Zc3h13, Zc3h14, Zc3h18, Zdhhc11, Zfand2a, Zfat, Zfp106, Zfp12, Zfp128,
Zfp143, Zfp148, Zfp212, Zfp260, Zfp385a, Zfp385b, Zfp592, Zfp652, Zfp775, Zfp879, Zfr2, Zglp1, Zgpat, Zic3, Zkscan17, Zmat5, Zmiz2, ZNF160, ZNF233, ZNF34, ZNF429, ZNF444, ZNF475, ZNF558, ZNF597,
ZNF724, ZNF780A, ZNF845, Znhit6, Znrf1, Znrf2, Zscan20, Zscan21, Zswim1, Zup1
